Organism: Homo sapiens
Source: Human Phenotype Ontology gene annotations

Genes with this phenotype in their diseases (23):
- KIF3B (kinesin family member 3B): retinitis pigmentosa 89 (OMIM:618955)
- CYP4V2 (cytochrome P450 family 4 subfamily V member 2): Bietti crystalline dystrophy (ORPHA:41751, occasional)
- LAMA1 (laminin subunit alpha 1): ataxia - intellectual disability - oculomotor apraxia - cerebellar cysts syndrome (OMIM:615960)
- NRL (neural retina leucine zipper): enhanced S-cone syndrome 2 (OMIM:621371, 1/1)
- FSD1L (fibronectin type III and SPRY domain containing 1 like): Retinitis pigmentosa 109 (OMIM:621656, 1/1)
- ELOVL4 (ELOVL fatty acid elongase 4): Stargardt disease (ORPHA:827, very frequent)
- CFAP418 (cilia and flagella associated protein 418): bardet-biedl syndrome 21 (OMIM:617406)
- PRPH2 (peripherin 2): Stargardt disease (ORPHA:827, very frequent)
- ABCA4 (ATP binding cassette subfamily A member 4): Stargardt disease (ORPHA:827, very frequent)
- HLA-A (major histocompatibility complex, class I, A): Birdshot chorioretinopathy (ORPHA:179, frequent)
- RPGRIP1 (RPGR interacting protein 1): Leber congenital amaurosis 6 (OMIM:613826, 3/4)
- SLC6A6 (solute carrier family 6 member 6): hypotaurinemic retinal degeneration and cardiomyopathy (OMIM:145350, 2/2)
- CNGB3 (cyclic nucleotide gated channel subunit beta 3): Stargardt disease (ORPHA:827, very frequent)
- ALDH3A2 (aldehyde dehydrogenase 3 family member A2): Sjogren-Larsson syndrome (OMIM:270200)
- RIMS2 (regulating synaptic membrane exocytosis 2): cone-rod synaptic disorder syndrome, congenital nonprogressive (OMIM:618970, 4/4)
- COL2A1 (collagen type II alpha 1 chain): multiple epiphyseal dysplasia, Beighton type (OMIM:132450)
- PROM1 (prominin 1): Stargardt disease (ORPHA:827, very frequent)
- CNGA3 (cyclic nucleotide gated channel subunit alpha 3): achromatopsia 2 (OMIM:216900, 1/2)
- PCYT1A (phosphate cytidylyltransferase 1A, choline): Spondylometaphyseal dysplasia-cone-rod dystrophy syndrome (ORPHA:85167, very frequent); spondylometaphyseal dysplasia-cone-rod dystrophy syndrome (OMIM:608940, 1/1)
- UBAP1L (ubiquitin associated protein 1 like): Zeitz-Han retinal dystrophy (OMIM:621558, 1/1)
- POMGNT1 (protein O-linked mannose N-acetylglucosaminyltransferase 1 (beta 1,2-)): retinitis pigmentosa 76 (OMIM:617123, 3/3)
- FDXR (ferredoxin reductase): multiple mitochondrial dysfunctions syndrome 9B (OMIM:620887, 2/2)
- SAG (S-antigen visual arrestin): retinitis pigmentosa 96 (OMIM:620228, 1/1)

Further genes annotated to more specific terms (2):
- CLN3 (CLN3 lysosomal/endosomal transmembrane protein, battenin)
- RDH8 (retinol dehydrogenase 8)

Phenotype: Retinal thinning on OCT
Reduced anteroposterior thickness of the retina. This phenotype can be appreciated by retinal optical coherence tomography (OCT).
Identifier: HP:0030329
Synonyms: Retinal thinning
Parent terms: is a Abnormal anteroposterior retina thickness on OCT
Child terms with annotated genes: Central thinning of the outer nuclear layer of the retina (2)
